congenital stationary night blindness autosomal dominant 1
Xenopus tropicalis, Alliance of Genome Resources disease annotations

A congenital stationary night blindness characterized by autosomal dominant inheritance that has material basis in mutations in the RHO gene on chromosome 3q22.1.

Identifier: DOID:0110862
Synonyms: CSNBAD1; rhodopsin-related congenital stationary night blindness
Parent terms: is a congenital stationary night blindness; is a autosomal dominant disease
Evidence codes: IEA electronic annotation

Associated genes (1):
- rho (rhodopsin): implicated via orthology, IEA based on RHO (Hsa), Rho (Mmu)
